Set: Glycerophospholipid biosynthesis
Species: Homo sapiens
Database: Harmonizome dataset Reactome Pathways 2014
Description: The chemical reactions and pathways resulting in the formation of glycerophospholipids, any derivative of glycerophosphate that contains at least one O-acyl, O-alkyl, or O-alkenyl group attached to the glycerol residue. (Gene Ontology, GO_0046474)
Link: http://www.reactome.org/PathwayBrowser/#/R-HSA-1483206
Set type: pathway

Genes (88):
- LPCAT4 (lysophosphatidylcholine acyltransferase 4)
- AGPAT4 (1-acylglycerol-3-phosphate O-acyltransferase 4)
- GPAT4 (glycerol-3-phosphate acyltransferase 4)
- CDIPT (CDP-diacylglycerol--inositol 3-phosphatidyltransferase)
- PCYT1B (phosphate cytidylyltransferase 1B, choline)
- PLA2G2D (phospholipase A2 group IID)
- LPCAT2 (lysophosphatidylcholine acyltransferase 2)
- ETNK1 (ethanolamine kinase 1)
- PNPLA2 (patatin like domain 2, triacylglycerol lipase)
- LPIN1 (lipin 1)
- PLA2G2A (phospholipase A2 group IIA)
- PTDSS2 (phosphatidylserine synthase 2)
- PTDSS1 (phosphatidylserine synthase 1)
- MBOAT1 (membrane bound glycerophospholipid O-acyltransferase 1)
- SLC44A5 (solute carrier family 44 member 5)
- PLA2G12A (phospholipase A2 group XIIA)
- GPCPD1 (glycerophosphocholine phosphodiesterase 1)
- CEPT1 (choline/ethanolamine phosphotransferase 1)
- SLC44A2 (solute carrier family 44 member 2 (CTL2 blood group))
- LPCAT3 (lysophosphatidylcholine acyltransferase 3)
- MGLL (monoglyceride lipase)
- PITPNB (phosphatidylinositol transfer protein beta)
- PLA2G4C (phospholipase A2 group IVC)
- CHKB (choline kinase beta)
- LPGAT1 (lysophosphatidylglycerol acyltransferase 1)
- GPD1 (glycerol-3-phosphate dehydrogenase 1)
- PLA2G4F (phospholipase A2 group IVF)
- DGAT2 (diacylglycerol O-acyltransferase 2)
- HADHB (hydroxyacyl-CoA dehydrogenase trifunctional multienzyme complex subunit beta)
- PLA2G2E (phospholipase A2 group IIE)
- PLA2G1B (phospholipase A2 group IB)
- PLA2G3 (phospholipase A2 group III)
- CDS1 (CDP-diacylglycerol synthase 1)
- PLA2G4D (phospholipase A2 group IVD)
- MBOAT2 (membrane bound glycerophospholipid O-acyltransferase 2)
- PTPMT1 (protein tyrosine phosphatase mitochondrial 1)
- PISD (phosphatidylserine decarboxylase)
- HADHA (hydroxyacyl-CoA dehydrogenase trifunctional multienzyme complex subunit alpha)
- SLC44A4 (solute carrier family 44 member 4)
- PLD3 (phospholipase D family member 3)
- CHAT (choline O-acetyltransferase)
- SELENOI (selenoprotein I)
- PLA2G4B (phospholipase A2 group IVB)
- PLA2G6 (phospholipase A2 group VI)
- PCYT1A (phosphate cytidylyltransferase 1A, choline)
- AGPAT3 (1-acylglycerol-3-phosphate O-acyltransferase 3)
- GPAM (glycerol-3-phosphate acyltransferase, mitochondrial)
- CHKA (choline kinase alpha)
- AGPAT1 (1-acylglycerol-3-phosphate O-acyltransferase 1)
- GPD1L (glycerol-3-phosphate dehydrogenase 1 like)
- GPAT3 (glycerol-3-phosphate acyltransferase 3)
- PGS1 (phosphatidylglycerophosphate synthase 1)
- SLC44A3 (solute carrier family 44 member 3)
- CHPT1 (choline phosphotransferase 1)
- LPIN3 (lipin 3)
- LCLAT1 (lysocardiolipin acyltransferase 1)
- SLC44A1 (solute carrier family 44 member 1)
- ETNK2 (ethanolamine kinase 2)
- PLD1 (phospholipase D1)
- LPCAT1 (lysophosphatidylcholine acyltransferase 1)
- GNPAT (glyceronephosphate O-acyltransferase)
- AGPAT2 (1-acylglycerol-3-phosphate O-acyltransferase 2)
- MBOAT7 (membrane bound acylglycerophosphatidylinositol O-acyltransferase MBOAT7)
- PLD6 (phospholipase D family member 6)
- PLD4 (phospholipase D family member 4)
- PEMT (phosphatidylethanolamine N-methyltransferase)
- PLA2G4A (phospholipase A2 group IVA)
- LPIN2 (lipin 2)
- PLA2G2F (phospholipase A2 group IIF)
- GPAT2 (glycerol-3-phosphate acyltransferase 2, mitochondrial)
- PLA2G10 (phospholipase A2 group X)
- PCYT2 (phosphate cytidylyltransferase 2, ethanolamine)
- PLAAT3 (phospholipase A and acyltransferase 3)
- PLA2G4E (phospholipase A2 group IVE)
- PHOSPHO1 (phosphoethanolamine/phosphocholine phosphatase 1)
- PNPLA8 (patatin like domain 8, phospholipase A2)
- PLD2 (phospholipase D2)
- AGPAT5 (1-acylglycerol-3-phosphate O-acyltransferase 5)
- ACHE (acetylcholinesterase (Yt blood group))
- BCHE (butyrylcholinesterase)
- CDS2 (CDP-diacylglycerol synthase 2)
- PLB1 (phospholipase B1)
- TAFAZZIN (tafazzin, phospholipid-lysophospholipid transacylase)
- DGAT1 (diacylglycerol O-acyltransferase 1)
- PNPLA3 (patatin like domain 3, 1-acylglycerol-3-phosphate O-acyltransferase)
- CRLS1 (cardiolipin synthase 1)
- PLBD1 (phospholipase B domain containing 1)
- PLA2G5 (phospholipase A2 group V)
